Organism: Homo sapiens
Source: Harmonizome dataset GO Cellular Component Annotations 2023
Set type: cellular component
Association: gene-cellular component associations from curated gene annotations
Measurement: association by literature curation

Genes (69):
- TIMM13 (translocase of inner mitochondrial membrane 13)
- HTRA2 (HtrA serine peptidase 2)
- GATM (glycine amidinotransferase)
- TIMM29 (translocase of inner mitochondrial membrane 29)
- SORL1 (sortilin related receptor 1)
- NDUFS1 (NADH:ubiquinone oxidoreductase core subunit S1)
- CHCHD10 (coiled-coil-helix-coiled-coil-helix domain containing 10)
- AK2 (adenylate kinase 2)
- STOML2 (stomatin like 2)
- COA4 (cytochrome c oxidase assembly factor 4 homolog)
- ALPL (alkaline phosphatase, biomineralization associated)
- HSD3B2 (hydroxy-delta-5-steroid dehydrogenase, 3 beta- and steroid delta-isomerase 2)
- TIMM8A (translocase of inner mitochondrial membrane 8A)
- HAX1 (HCLS1 associated protein X-1)
- HSP90B2P (heat shock protein 90 beta family member 2, pseudogene)
- COX19 (cytochrome c oxidase assembly factor COX19)
- OPA1 (OPA1 mitochondrial dynamin like GTPase)
- SDHAF3 (succinate dehydrogenase complex assembly factor 3)
- NME4 (NME/NM23 nucleoside diphosphate kinase 4)
- REXO2 (RNA exonuclease 2)
- CCAR1 (cell division cycle and apoptosis regulator 1)
- HSD3B1 (hydroxy-delta-5-steroid dehydrogenase, 3 beta- and steroid delta-isomerase 1)
- MICU2 (mitochondrial calcium uptake 2)
- TIMM8B (translocase of inner mitochondrial membrane 8 homolog B)
- UQCC2 (ubiquinol-cytochrome c reductase complex assembly factor 2)
- AIFM1 (apoptosis inducing factor mitochondria associated 1)
- ALOX5 (arachidonate 5-lipoxygenase)
- AGK (acylglycerol kinase)
- TIMM10 (translocase of inner mitochondrial membrane 10)
- COA6 (cytochrome c oxidase assembly factor 6)
- TIMM23 (translocase of inner mitochondrial membrane 23)
- GUCY2C (guanylate cyclase 2C)
- ARL2 (ARF like GTPase 2)
- ARL2BP (ARF like GTPase 2 binding protein)
- CLPB (ClpB family mitochondrial disaggregase)
- CYCS (cytochrome c, somatic)
- NDUFB7 (NADH:ubiquinone oxidoreductase subunit B7)
- FBXL4 (F-box and leucine rich repeat protein 4)
- BLOC1S1 (biogenesis of lysosomal organelles complex 1 subunit 1)
- CHCHD4 (coiled-coil-helix-coiled-coil-helix domain containing 4)
- SIRT5 (sirtuin 5)
- TIMM10B (translocase of inner mitochondrial membrane 10B)
- SOD1 (superoxide dismutase 1)
- THOP1 (thimet oligopeptidase 1)
- TIMM9 (translocase of inner mitochondrial membrane 9)
- APP (amyloid beta precursor protein)
- NLN (neurolysin)
- STMP1 (short transmembrane mitochondrial protein 1)
- TRIAP1 (TP53 regulated inhibitor of apoptosis 1)
- NDUFA8 (NADH:ubiquinone oxidoreductase subunit A8)
- TUBB2A (tubulin beta 2A class IIa)
- DIABLO (diablo IAP-binding mitochondrial protein)
- PLAAT1 (phospholipase A and acyltransferase 1)
- COA7 (cytochrome c oxidase assembly factor 7)
- PRELID3B (PRELI domain containing 3B)
- PANK2 (pantothenate kinase 2)
- PRELID3A (PRELI domain containing 3A)
- HCRT (hypocretin neuropeptide precursor)
- CHCHD5 (coiled-coil-helix-coiled-coil-helix domain containing 5)
- CHCHD2 (coiled-coil-helix-coiled-coil-helix domain containing 2)
- PRELID1 (PRELI domain containing 1)
- MYOC (myocilin)
- COX17 (cytochrome c oxidase copper chaperone COX17)
- PINK1 (PTEN induced kinase 1)
- CPOX (coproporphyrinogen oxidase)
- MICU1 (mitochondrial calcium uptake 1)
- PNPT1 (polyribonucleotide nucleotidyltransferase 1)
- PRELID2 (PRELI domain containing 2)
- CMC4 (C-X9-C motif containing 4)

Set: organelle envelope lumen
The region between the inner and outer lipid bilayers of an organelle envelope. (Gene Ontology, GO_0031970)
Link: http://amigo.geneontology.org/amigo/term/GO:0031970
